Gene set: abetalipoproteinemia
Species: Homo sapiens
Database: Harmonizome dataset DISEASES Curated Gene-Disease Association Evidence Scores
Description: A hypolipoproteinemia that is characterized by an inablility to fully absorb dietary fats, cholesterol and fat-soluble vitamins, has_physical_basis_in an autosomal recessive disorder of lipid metabolism caused by mutation of the microsomal triglyceride transfer protein that catalyzes the transport of lipids (TRIGLYCERIDES; CHOLESTEROL ESTERS; PHOSPHOLIPIDS) and is required in the secretion of BETA-LIPOPROTEINS (low density lipoproteins or LDL). (Human Disease Ontology, DOID_1386)
Set type: disease
Association: gene-disease associations by integrating evidence from manual literature curation
Measurement: association by literature curation

Genes (4):
- PCSK9 (proprotein convertase subtilisin/kexin type 9)
- MTTP (microsomal triglyceride transfer protein)
- ANGPTL3 (angiopoietin like 3)
- APOB (apolipoprotein B)
